Curated Gene Ontology annotations of one organism
Evidence codes: EXP inferred from experiment; IDA direct assay; ISS sequence or structural similarity

carbohydrate catabolic process (biological process, GO:0016052)
- manD (D-galactonate dehydratase family member ManD): involved in, IDA PMID:24697546

glycerol metabolic process (biological process, GO:0006071)
- glpK (Glycerol kinase): involved in, ISS

4-hydroxyproline epimerase activity (molecular function, GO:0047580)
- Csal_2705 (4-hydroxyproline 2-epimerase): enables, EXP PMID:24980702
- Csal_2339 (Protein Csal_2339): enables, EXP PMID:24980702

acylphosphatase activity (molecular function, GO:0003998)
- acyP (Acylphosphatase): enables, ISS

glycerol kinase activity (molecular function, GO:0004370)
- glpK: enables, ISS

magnesium ion binding (molecular function, GO:0000287)
- manD: enables, IDA PMID:24697546

mannonate dehydratase activity (molecular function, GO:0008927)
- manD: enables, IDA PMID:24697546

protein homodimerization activity (molecular function, GO:0042803)
- hemF (Oxygen-dependent coproporphyrinogen-III oxidase): enables, ISS

transaldolase activity (molecular function, GO:0004801)
- tal (Transaldolase): enables, ISS

periplasmic space (cellular component, GO:0042597)
- dctP (Solute-binding protein Csal_2479): located in, ISS

Organism: Chromohalobacter israelensis DSM 3043
